Organism: Homo sapiens
Source: Enrichr library Cancer Cell Line Encyclopedia
Set type: genes highly expressed in a cancer cell line relative to other lines
Resource: https://portals.broadinstitute.org/ccle/home

Genes (111):
RAPGEF3, SLC29A4, DSCAML1, NR1H4, PSG1, LAMA3, KL, SEMA6A, COL22A1, ZNF148, TM4SF18, RHEX, PDE11A, KANSL1L, VSTM4, TIMD4, RASAL1, FAM149A, HGD, LOC100507557, TINAG, KCNJ8, RGS22, LINC00410, GFRA1,
ADAP2, TNFAIP6, PTPRD, KCNK3, LRRK2, SLCO2A1, DPY19L1P1, LOC100507603, SYTL3, ENPEP, COL14A1, CDH16, UXS1, ELFN1, INSYN2A, SLC17A1, RELN, AK5, SLC23A1, HOGA1, ARSL, SLC3A1, KCNJ13, RRAD, TBXAS1,
ABCC9, NPNT, MDGA2, LOC100192378, SHISA9, CP, CDHR1, HNF1B, GALNT9, PXDNL, KCP, CLDN2, PPM1B, LOC100292680, EFCAB13, CCDC198, LOC100130111, HTRA4, EPHA7, BHMT2, STAT1, KCNIP1, SLC17A3, AGPAT4-IT1, DUSP13B,
UGT1A6, MSR1, PSG3, SULT1C4, ADORA1, KCNJ16, LOC100130691, EFHB, SLC17A2, DCAF6, AGPAT4, GAL3ST1, HTR2B, SLC48A1, LOC100422737, LOC388630, AFF1, KCNJ15, PDE10A, CFAP221, PPP1R3B, XK, SYT13, SLC5A9, LOC401317,
ADAMTS9-AS1, DNM2, PAX2, LOC100302650, CREB5, GLS, KCTD4, SLC47A2, DEFB1, GGTLC1, BEND7

Set: VMRCRCZ KIDNEY
